Disease: autosomal dominant nonsyndromic deafness 72
Species: Rattus norvegicus
Database: Alliance of Genome Resources disease annotations
Description: An autosomal dominant nonsyndromic deafness that has material basis in heterozygous mutation in the SLC44A4 gene on chromosome 6p21.
Identifier: DOID:0080268
Synonyms: autosomal dominant deafness 72; DFNA72; HEARING LOSS, AUTOSOMAL DOMINANT 72; SLC44A4-RELATED CONDITION
Parent terms: is a autosomal dominant nonsyndromic deafness
Evidence codes: IEA electronic annotation

Associated genes (1):
- Slc44a4 (solute carrier family 44, member 4): implicated via orthology, IEA based on SLC44A4 (Hsa)
